pancreatic solid pseudopapillary carcinoma
Rattus norvegicus, Alliance of Genome Resources disease annotations

A pancreatic carcinoma that is characterized by its papillary architecture.

Identifier: DOID:6827
Parent terms: is a pancreatic carcinoma
Evidence codes: IEA electronic annotation

Associated genes (1):
- Ccnd1 (cyclin D1): marker via orthology, IEA based on CCND1 (Hsa)
